Organism: Rattus norvegicus
Source: Gene Ontology annotations
Aspect: biological process
Evidence codes: IBA biological aspect of ancestor; IDA direct assay; IEA electronic annotation; IMP mutant phenotype; ISO sequence orthology; ISS sequence or structural similarity

Genes annotated directly (27):
- Cth (cystathionine gamma-lyase): involved in, IMP PMID:15683713
- Ethe1 (ETHE1, persulfide dioxygenase): involved in, IEA; ISO
- Fmo1 (flavin containing dimethylaniline monoxygenase 1): involved in, IEA; ISO
- G6pd (glucose-6-phosphate dehydrogenase): acts upstream of or within, ISO | involved in, IEA; ISO
- Glo1 (glyoxalase 1): involved in, IDA PMID:8719777; IDA PMID:8903102
- Gpx1: involved in, IBA; IEA; ISO
- Gsr (glutathione-disulfide reductase): involved in, IDA PMID:237922; IEA; IBA
- Gsta1: acts upstream of or within, ISO | involved in, IBA; ISO
- Gsta4: involved in, IBA; ISO
- Gsta6: involved in, ISS; IBA
- Gstk1: acts upstream of or within, ISO | involved in, IEA; IBA
- Gstm1: involved in, IDA PMID:10229687; IMP PMID:12027896; IBA; ISO
- Gstm2: involved in, IMP PMID:12027896; IBA; ISO
- Gstm4: involved in, IBA; IEA; ISO
- Gstm5: involved in, ISS; IBA; IEA; ISO
- Gstm7: involved in, IBA; IEA
- Gstp1: acts upstream of or within, ISO | involved in, IBA; IEA; ISO
- Gstp3: involved in, IBA; IEA
- Gstt1: acts upstream of or within, ISO | involved in, IDA PMID:20097269; IBA; IEA; ISO
- Gstt2: acts upstream of or within, IDA PMID:12038961 | involved in, IBA
- Gstz1: involved in, IBA; ISO
- Hagh: involved in, IDA PMID:8719777; IDA PMID:8903102; IBA
- Hbb-b1 (hemoglobin, beta adult major chain): involved in, IDA PMID:19963409
- Nox1 (NADPH oxidase 1): involved in, IMP PMID:30653821
- Slc1a1 (solute carrier family 1 member 1): acts upstream of or within, ISO | involved in, ISO
- Snca (synuclein alpha): acts upstream of positive effect, ISO
- Sod1 (superoxide dismutase 1): acts upstream of or within, ISO | involved in, ISS

Genes annotated directly: involved in, IEA (8):
Ggt6, Gstt3, Nat8, Ggt1, Ggt7, Chac1, Ggt5, Chac2

Genes annotated directly: acts upstream of or within, ISO (18):
Aaas Abcc1 Abcc2 Arl6ip5 Cryaa Cryab Fabp1 Gclc Gclm Hmgn5 Hmgn5b Idh1 Mgst1 Ndp Nfe2l1 Slc7a11 Sod2 Txnrd3

Genes annotated directly: involved in, ISO (4):
Nit1, Gstm5l, Ctns, Mmachc

Genes annotated directly: involved in, IBA (7):
- Gsto2
- Gstt4
- Gsto1
- Gsta2
- Gsta5
- Hpgds (hematopoietic prostaglandin D synthase)
- Gsta3

Further genes annotated to more specific terms (7):
- Cndp2 (carnosine dipeptidase 2)
- Cyp3a2 (cytochrome P450, family 3, subfamily a, polypeptide 2)
- Dpep1 (dipeptidase 1)
- Gss
- Mgst2
- Oplah (5-oxoprolinase (ATP-hydrolysing))
- Slc1a2 (solute carrier family 1 member 2)

GO term: glutathione metabolic process
The chemical reactions and pathways involving glutathione, the tripeptide glutamylcysteinylglycine, which acts as a coenzyme for some enzymes and as an antioxidant in the protection of sulfhydryl groups in enzymes and other proteins; it has a specific role in the reduction of hydrogen peroxide (H2O2) and oxidized ascorbate, and it participates in the gamma-glutamyl cycle.
Identifier: GO:0006749
Synonyms: glutathione metabolism
Parent terms: is a modified amino acid metabolic process; is a sulfur compound metabolic process
Child terms with annotated genes: glutathione biosynthetic process (9); glutathione catabolic process (9)
